Set: Jeune thoracic dystrophy
Species: Homo sapiens
Database: Enrichr library DisGeNET
Set type: genes associated with a disease
Resource: https://www.disgenet.org

Genes (23):
- EVC2 (EvC ciliary complex subunit 2)
- TTC21B-AS1 (TTC21B antisense RNA 1)
- CEP120 (centrosomal protein 120)
- DYNC2H1 (dynein cytoplasmic 2 heavy chain 1)
- CSPP1 (centrosome and spindle pole associated protein 1)
- DYNC2LI1 (dynein cytoplasmic 2 light intermediate chain 1)
- DYNC2I2 (dynein 2 intermediate chain 2)
- WDR35 (WD repeat domain 35)
- IFT54 (intraflagellar transport 54)
- IMMT (inner membrane mitochondrial protein)
- ATD (asphixiating thoracic dystrophy (chondroectodermal dysplasia-like syndrome))
- KIAA0753 (KIAA0753)
- TTC21B (tetratricopeptide repeat domain 21B)
- IFT140 (intraflagellar transport 140)
- KIAA0586 (KIAA0586)
- CFAP410 (cilia and flagella associated protein 410)
- IFT80 (intraflagellar transport 80)
- WDR19 (WD repeat domain 19)
- NFKB1 (nuclear factor kappa B subunit 1)
- DYNLT2B (dynein light chain Tctex-type 2B)
- SHH (sonic hedgehog signaling molecule)
- IFT172 (intraflagellar transport 172)
- DYNC2I1 (dynein 2 intermediate chain 1)
